Monocyte, Fetal kidney (part 1 of 2)
Homo sapiens, CellMarker 2.0

Cell Ontology: CL:0000576
Papers: Single-cell transcriptomes from human kidneys reveal the cellular identity of renal tumors. Science (New York, N.Y.) 2018 (PMID 30093597)
Tissue: Fetal kidney
Condition: normal

Marker genes (835):
- MSL3: single-cell sequencing (PMID 30093597)
- EMILIN2: single-cell sequencing (PMID 30093597)
- IL1B: single-cell sequencing (PMID 30093597)
- H3-5: reported as H3F3C; single-cell sequencing (PMID 30093597)
- CNPY3: single-cell sequencing (PMID 30093597)
- KLF4: single-cell sequencing (PMID 30093597)
- RAB20: single-cell sequencing (PMID 30093597)
- MARCKS: single-cell sequencing (PMID 30093597)
- CD300C: single-cell sequencing (PMID 30093597)
- MIDN: single-cell sequencing (PMID 30093597)
- SDCBP: single-cell sequencing (PMID 30093597)
- NDUFV3: single-cell sequencing (PMID 30093597)
- FKBP1C: single-cell sequencing (PMID 30093597)
- SLC16A5 (solute carrier family 16 member 5): single-cell sequencing (PMID 30093597)
- DPEP2: single-cell sequencing (PMID 30093597)
- TSPO: single-cell sequencing (PMID 30093597)
- HLA-DRA: experiment (PMID 30093597); single-cell sequencing (PMID 30093597)
- PALM2AKAP2: reported as PALM2; single-cell sequencing (PMID 30093597)
- CDC42EP2: single-cell sequencing (PMID 30093597)
- MRPL33: single-cell sequencing (PMID 30093597)
- TM9SF2: single-cell sequencing (PMID 30093597)
- COTL1: single-cell sequencing (PMID 30093597)
- SOCS3: single-cell sequencing (PMID 30093597)
- RETN: single-cell sequencing (PMID 30093597)
- PSMB8: single-cell sequencing (PMID 30093597)
- ARL5B: single-cell sequencing (PMID 30093597)
- RAC1: single-cell sequencing (PMID 30093597)
- ALDH2: single-cell sequencing (PMID 30093597)
- AGTRAP (angiotensin II receptor associated protein): single-cell sequencing (PMID 30093597)
- MT-ND2: single-cell sequencing (PMID 30093597)
- RIPOR2: reported as FAM65B; single-cell sequencing (PMID 30093597)
- RNF149: single-cell sequencing (PMID 30093597)
- SPATA13: single-cell sequencing (PMID 30093597)
- CCPG1: single-cell sequencing (PMID 30093597)
- SYAP1: single-cell sequencing (PMID 30093597)
- NUP214: single-cell sequencing (PMID 30093597)
- FPR2: single-cell sequencing (PMID 30093597)
- CLEC7A: single-cell sequencing (PMID 30093597)
- TRPM4: single-cell sequencing (PMID 30093597)
- SLC3A2: single-cell sequencing (PMID 30093597)
- SERPINB9: single-cell sequencing (PMID 30093597)
- MCL1: single-cell sequencing (PMID 30093597)
- PGAM1: single-cell sequencing (PMID 30093597)
- HP: single-cell sequencing (PMID 30093597)
- PTAFR: single-cell sequencing (PMID 30093597)
- TSC22D3: single-cell sequencing (PMID 30093597)
- CHMP4B: single-cell sequencing (PMID 30093597)
- RGS19: single-cell sequencing (PMID 30093597)
- UCKL1-AS1 (UCKL1 antisense RNA 1): single-cell sequencing (PMID 30093597)
- KMT2C: single-cell sequencing (PMID 30093597)
- MTRNR2L12: single-cell sequencing (PMID 30093597)
- LIMD2: single-cell sequencing (PMID 30093597)
- MXD1: single-cell sequencing (PMID 30093597)
- CUX1: single-cell sequencing (PMID 30093597)
- SERPINB8 (serpin family B member 8): single-cell sequencing (PMID 30093597)
- NDUFB1: single-cell sequencing (PMID 30093597)
- CCNI: single-cell sequencing (PMID 30093597)
- PRKAG2-AS1: single-cell sequencing (PMID 30093597)
- IL10RA: single-cell sequencing (PMID 30093597)
- ATP11A: single-cell sequencing (PMID 30093597)
- SCN4B: single-cell sequencing (PMID 30093597)
- SIGLEC9: single-cell sequencing (PMID 30093597)
- HNMT: single-cell sequencing (PMID 30093597)
- RASA2: single-cell sequencing (PMID 30093597)
- SCPEP1: single-cell sequencing (PMID 30093597)
- WAS (WASP actin nucleation promoting factor): single-cell sequencing (PMID 30093597)
- FCGR2A: single-cell sequencing (PMID 30093597)
- IL1A: single-cell sequencing (PMID 30093597)
- TPM3: single-cell sequencing (PMID 30093597)
- TRIB1: single-cell sequencing (PMID 30093597)
- KB-1507C5.4: single-cell sequencing (PMID 30093597)
- LAMTOR5: single-cell sequencing (PMID 30093597)
- NACC2: single-cell sequencing (PMID 30093597)
- TMBIM6: single-cell sequencing (PMID 30093597)
- CD1D: single-cell sequencing (PMID 30093597)
- CCNL1: single-cell sequencing (PMID 30093597)
- STK17B: single-cell sequencing (PMID 30093597)
- NCF4: single-cell sequencing (PMID 30093597)
- LAMTOR2: single-cell sequencing (PMID 30093597)
- TMEM258 (transmembrane protein 258): single-cell sequencing (PMID 30093597)
- LTA4H: single-cell sequencing (PMID 30093597)
- MPEG1: single-cell sequencing (PMID 30093597)
- C16orf54 (chromosome 16 open reading frame 54): single-cell sequencing (PMID 30093597)
- IER2: single-cell sequencing (PMID 30093597)
- WBP4: single-cell sequencing (PMID 30093597)
- CMTM2: single-cell sequencing (PMID 30093597)
- LGALS1: single-cell sequencing (PMID 30093597)
- SPG21: single-cell sequencing (PMID 30093597)
- GLUL: single-cell sequencing (PMID 30093597)
- CYRIA (CYFIP related Rac1 interactor A): reported as FAM49A; single-cell sequencing (PMID 30093597)
- CAST: single-cell sequencing (PMID 30093597)
- DNTTIP2: single-cell sequencing (PMID 30093597)
- CYBB: single-cell sequencing (PMID 30093597)
- SSR1: single-cell sequencing (PMID 30093597)
- PSMB10: single-cell sequencing (PMID 30093597)
- ZNF267: single-cell sequencing (PMID 30093597)
- LILRA2: single-cell sequencing (PMID 30093597)
- BATF3: single-cell sequencing (PMID 30093597)
- CXCL16: single-cell sequencing (PMID 30093597)
- CTSH: single-cell sequencing (PMID 30093597)
- CD302: single-cell sequencing (PMID 30093597)
- MTRNR2L8: single-cell sequencing (PMID 30093597)
- ADORA2A-AS1: single-cell sequencing (PMID 30093597)
- HLA-C: single-cell sequencing (PMID 30093597)
- NCOR2: single-cell sequencing (PMID 30093597)
- IGF2R: single-cell sequencing (PMID 30093597)
- CYRIB: reported as FAM49B; single-cell sequencing (PMID 30093597)
- LTB4R (leukotriene B4 receptor): single-cell sequencing (PMID 30093597)
- CCL20: single-cell sequencing (PMID 30093597)
- POR: single-cell sequencing (PMID 30093597)
- SIGLEC7: single-cell sequencing (PMID 30093597)
- TMEM176B: single-cell sequencing (PMID 30093597)
- ATXN1: single-cell sequencing (PMID 30093597)
- TRPS1: single-cell sequencing (PMID 30093597)
- EPM2AIP1: single-cell sequencing (PMID 30093597)
- DAZAP2: single-cell sequencing (PMID 30093597)
- MN1: single-cell sequencing (PMID 30093597)
- RBP7: single-cell sequencing (PMID 30093597)
- CD86 (CD86 molecule): single-cell sequencing (PMID 30093597)
- NAPRT: single-cell sequencing (PMID 30093597)
- HAL (histidine ammonia-lyase): single-cell sequencing (PMID 30093597)
- TXN: single-cell sequencing (PMID 30093597)
- PYCARD: single-cell sequencing (PMID 30093597)
- RTN4: single-cell sequencing (PMID 30093597)
- S100P: single-cell sequencing (PMID 30093597)
- NDUFA1: single-cell sequencing (PMID 30093597)
- BST1: single-cell sequencing (PMID 30093597)
- RILPL2: single-cell sequencing (PMID 30093597)
- CCRL2: single-cell sequencing (PMID 30093597)
- PSTPIP1: single-cell sequencing (PMID 30093597)
- LRRK2: single-cell sequencing (PMID 30093597)
- MT-ND3: single-cell sequencing (PMID 30093597)
- KDM6B (lysine demethylase 6B): single-cell sequencing (PMID 30093597)
- C3AR1: single-cell sequencing (PMID 30093597)
- SLC16A3: single-cell sequencing (PMID 30093597)
- ACP3: reported as ACPP; single-cell sequencing (PMID 30093597)
- CDKN1A: single-cell sequencing (PMID 30093597)
- ITPRIP: single-cell sequencing (PMID 30093597)
- IFITM2: single-cell sequencing (PMID 30093597)
- DOCK2: single-cell sequencing (PMID 30093597)
- MSRB1: single-cell sequencing (PMID 30093597)
- MEGF9: single-cell sequencing (PMID 30093597)
- NIBAN2: reported as FAM129B; single-cell sequencing (PMID 30093597)
- ZYX: single-cell sequencing (PMID 30093597)
- NAAA: single-cell sequencing (PMID 30093597)
- LGALS3: single-cell sequencing (PMID 30093597)
- CTSD: single-cell sequencing (PMID 30093597)
- CHP1: single-cell sequencing (PMID 30093597)
- SULT1A1: single-cell sequencing (PMID 30093597)
- RNASE2: single-cell sequencing (PMID 30093597)
- CD14: single-cell sequencing (PMID 30093597)
- LRRC25: single-cell sequencing (PMID 30093597)
- STAT6: single-cell sequencing (PMID 30093597)
- PABPC3 (poly(A) binding protein cytoplasmic 3): single-cell sequencing (PMID 30093597)
- SPARC: single-cell sequencing (PMID 30093597)
- PYGL: single-cell sequencing (PMID 30093597)
- AGFG1: single-cell sequencing (PMID 30093597)
- ASGR1: single-cell sequencing (PMID 30093597)
- TMEM170B: single-cell sequencing (PMID 30093597)
- EPN1: single-cell sequencing (PMID 30093597)
- CD74: single-cell sequencing (PMID 30093597)
- LUCAT1: single-cell sequencing (PMID 30093597)
- DIAPH1: single-cell sequencing (PMID 30093597)
- BCL3: single-cell sequencing (PMID 30093597)
- TYROBP: single-cell sequencing (PMID 30093597)
- SIGLEC14: single-cell sequencing (PMID 30093597)
- CHCHD7: single-cell sequencing (PMID 30093597)
- PADI4: single-cell sequencing (PMID 30093597)
- CD48 (CD48 molecule): single-cell sequencing (PMID 30093597)
- MFSD1: single-cell sequencing (PMID 30093597)
- RBMS1: single-cell sequencing (PMID 30093597)
- CAPNS1: single-cell sequencing (PMID 30093597)
- EVI2B: single-cell sequencing (PMID 30093597)
- BASP1: single-cell sequencing (PMID 30093597)
- SPOPL: single-cell sequencing (PMID 30093597)
- C9orf72: single-cell sequencing (PMID 30093597)
- NLRP12: single-cell sequencing (PMID 30093597)
- EDEM1: single-cell sequencing (PMID 30093597)
- SAT2: single-cell sequencing (PMID 30093597)
- PDXK: single-cell sequencing (PMID 30093597)
- CLTB (clathrin light chain B): single-cell sequencing (PMID 30093597)
- IQSEC1: single-cell sequencing (PMID 30093597)
- UBE2D3: single-cell sequencing (PMID 30093597)
- CHPT1: single-cell sequencing (PMID 30093597)
- CYP46A1: single-cell sequencing (PMID 30093597)
- PEX39: single-cell sequencing (PMID 30093597)
- ANXA2: single-cell sequencing (PMID 30093597)
- ACTR2: single-cell sequencing (PMID 30093597)
- CTSB: single-cell sequencing (PMID 30093597)
- CSGALNACT2: single-cell sequencing (PMID 30093597)
- ICAM3: single-cell sequencing (PMID 30093597)
- CASP4: single-cell sequencing (PMID 30093597)
- PLAUR: single-cell sequencing (PMID 30093597)
- SRSF5 (serine and arginine rich splicing factor 5): single-cell sequencing (PMID 30093597)
- RBM47: single-cell sequencing (PMID 30093597)
- ZFP36: single-cell sequencing (PMID 30093597)
- HK2: single-cell sequencing (PMID 30093597)
- CARD16: single-cell sequencing (PMID 30093597)
- TNFRSF1B: single-cell sequencing (PMID 30093597)
- MEFV: single-cell sequencing (PMID 30093597)
- BID (BH3 interacting domain death agonist): single-cell sequencing (PMID 30093597)
- SRGN (serglycin): single-cell sequencing (PMID 30093597)
- LAT2: single-cell sequencing (PMID 30093597)
- STK40: single-cell sequencing (PMID 30093597)
- MAFB: single-cell sequencing (PMID 30093597)
- ALOX5AP: single-cell sequencing (PMID 30093597)
- CTSS: single-cell sequencing (PMID 30093597)
- GPCPD1 (glycerophosphocholine phosphodiesterase 1): single-cell sequencing (PMID 30093597)
- PHACTR1: single-cell sequencing (PMID 30093597)
- CFP: single-cell sequencing (PMID 30093597)
- FGL2: single-cell sequencing (PMID 30093597)
- GLT1D1: single-cell sequencing (PMID 30093597)
- LYZ: experiment (PMID 30093597); single-cell sequencing (PMID 30093597)
- LAMTOR1: single-cell sequencing (PMID 30093597)
- IFI30: single-cell sequencing (PMID 30093597)
- PLD4: single-cell sequencing (PMID 30093597)
- SAMSN1: single-cell sequencing (PMID 30093597)
- P2RX1: single-cell sequencing (PMID 30093597)
- GABARAPL2: single-cell sequencing (PMID 30093597)
- LIPN: single-cell sequencing (PMID 30093597)
- SHKBP1 (SH3KBP1 binding protein 1): single-cell sequencing (PMID 30093597)
- PLP2: single-cell sequencing (PMID 30093597)
- COXFA4L3: single-cell sequencing (PMID 30093597)
- GLIPR1 (GLI pathogenesis related 1): single-cell sequencing (PMID 30093597)
- C1orf162: single-cell sequencing (PMID 30093597)
- ATP5F1EP2: reported as ATP5EP2; single-cell sequencing (PMID 30093597)
- LIMS1: single-cell sequencing (PMID 30093597)
- SIGLEC5: single-cell sequencing (PMID 30093597)
- GNAI3: single-cell sequencing (PMID 30093597)
- CHSY1: single-cell sequencing (PMID 30093597)
- COX7B: single-cell sequencing (PMID 30093597)
- ADGRE2: single-cell sequencing (PMID 30093597)
- TMEM154: single-cell sequencing (PMID 30093597)
- PCBP1: single-cell sequencing (PMID 30093597)
- CEBPD: single-cell sequencing (PMID 30093597)
- DNAJA1: single-cell sequencing (PMID 30093597)
- PSMA4: single-cell sequencing (PMID 30093597)
- EREG: single-cell sequencing (PMID 30093597)
- PSEN1: single-cell sequencing (PMID 30093597)
- POSTN: single-cell sequencing (PMID 30093597)
- KYNU (kynureninase): single-cell sequencing (PMID 30093597)
- CLMB: single-cell sequencing (PMID 30093597)
- MAP7D1: single-cell sequencing (PMID 30093597)
- RNF167: single-cell sequencing (PMID 30093597)
- ADGRE3: single-cell sequencing (PMID 30093597)
- ZFAND5: single-cell sequencing (PMID 30093597)
- SIDT2 (SID1 transmembrane family member 2): single-cell sequencing (PMID 30093597)
- BTF3L4: single-cell sequencing (PMID 30093597)
- S100A12: single-cell sequencing (PMID 30093597)
- BRI3 (brain protein I3): single-cell sequencing (PMID 30093597)
- NFKBIZ: single-cell sequencing (PMID 30093597)
- YPEL5: single-cell sequencing (PMID 30093597)
- MTRNR2L1: single-cell sequencing (PMID 30093597)
- SH3BGRL3: single-cell sequencing (PMID 30093597)
- UBA52: single-cell sequencing (PMID 30093597)
- ADM: single-cell sequencing (PMID 30093597)
- RTN3: single-cell sequencing (PMID 30093597)
- ARPC1B: single-cell sequencing (PMID 30093597)
- SLC36A4 (solute carrier family 36 member 4): single-cell sequencing (PMID 30093597)
- GNS: single-cell sequencing (PMID 30093597)
- PRDX5: single-cell sequencing (PMID 30093597)
- SMPDL3A: single-cell sequencing (PMID 30093597)
- EFHD2: single-cell sequencing (PMID 30093597)
- ZEB2: single-cell sequencing (PMID 30093597)
- MTRNR2L6: single-cell sequencing (PMID 30093597)
- SLC11A1: single-cell sequencing (PMID 30093597)
- EHD1: single-cell sequencing (PMID 30093597)
- PTPRE: single-cell sequencing (PMID 30093597)
- FYB1: reported as FYB; single-cell sequencing (PMID 30093597)
- CYP1B1: single-cell sequencing (PMID 30093597)
- LITAF: single-cell sequencing (PMID 30093597)
- VIM-AS1: single-cell sequencing (PMID 30093597)
- GNAI2: single-cell sequencing (PMID 30093597)
- SNX3 (sorting nexin 3): single-cell sequencing (PMID 30093597)
- THBS1: single-cell sequencing (PMID 30093597)
- SHTN1: single-cell sequencing (PMID 30093597)
- LILRB3: single-cell sequencing (PMID 30093597)
- LIN7A: single-cell sequencing (PMID 30093597)
- VDR (vitamin D receptor): single-cell sequencing (PMID 30093597)
- JAML: single-cell sequencing (PMID 30093597)
- FOSL1: single-cell sequencing (PMID 30093597)
- HCLS1: single-cell sequencing (PMID 30093597)
- PILRA (paired immunoglobin like type 2 receptor alpha): single-cell sequencing (PMID 30093597)
- MT-ND1: single-cell sequencing (PMID 30093597)
- LRP1: single-cell sequencing (PMID 30093597)
- OGFRL1: single-cell sequencing (PMID 30093597)
- TLR8: single-cell sequencing (PMID 30093597)
- SERPINB2: single-cell sequencing (PMID 30093597)
- LYN: single-cell sequencing (PMID 30093597)
- BCL2A1: single-cell sequencing (PMID 30093597)
- ATP5MJ: reported as C14orf2; single-cell sequencing (PMID 30093597)
- TGFBI: single-cell sequencing (PMID 30093597)
- TPI1 (triosephosphate isomerase 1): single-cell sequencing (PMID 30093597)
- KLF6: single-cell sequencing (PMID 30093597)
- COMMD6: single-cell sequencing (PMID 30093597)
- RNF130: single-cell sequencing (PMID 30093597)
- PADI2: single-cell sequencing (PMID 30093597)
- ALOX5: single-cell sequencing (PMID 30093597)
- HLA-E: single-cell sequencing (PMID 30093597)
- MTHFS: single-cell sequencing (PMID 30093597)
- PLAC8: single-cell sequencing (PMID 30093597)
- PSME1: single-cell sequencing (PMID 30093597)
- OXSR1: single-cell sequencing (PMID 30093597)
- TNFAIP3: single-cell sequencing (PMID 30093597)
- PNPLA8: single-cell sequencing (PMID 30093597)
- TNFAIP2: single-cell sequencing (PMID 30093597)
- GPAT3: single-cell sequencing (PMID 30093597)
- ATP6AP2: single-cell sequencing (PMID 30093597)
- CAPZA2: single-cell sequencing (PMID 30093597)
- IVNS1ABP: single-cell sequencing (PMID 30093597)
- VNN1: single-cell sequencing (PMID 30093597)
- NDEL1: single-cell sequencing (PMID 30093597)
- CD63: single-cell sequencing (PMID 30093597)
- CD68: experiment (PMID 30093597); single-cell sequencing (PMID 30093597)
- ITM2B: single-cell sequencing (PMID 30093597)
- TCIRG1: single-cell sequencing (PMID 30093597)
- CDC42: single-cell sequencing (PMID 30093597)
- NOP10: single-cell sequencing (PMID 30093597)
- MNDA: experiment (PMID 30093597); single-cell sequencing (PMID 30093597)
- HLA-DRB1 (major histocompatibility complex, class II, DR beta 1): single-cell sequencing (PMID 30093597)
- CSNK1A1: single-cell sequencing (PMID 30093597)
- CCND3: single-cell sequencing (PMID 30093597)
- COX5B: single-cell sequencing (PMID 30093597)
- NR1H2: single-cell sequencing (PMID 30093597)
- C19orf38: single-cell sequencing (PMID 30093597)
- FCN1: single-cell sequencing (PMID 30093597)
- IRAK3: single-cell sequencing (PMID 30093597)
- RELT: single-cell sequencing (PMID 30093597)
- HCAR3: single-cell sequencing (PMID 30093597)
- PLK3: single-cell sequencing (PMID 30093597)
- ARHGAP26: single-cell sequencing (PMID 30093597)
- CHCHD10: single-cell sequencing (PMID 30093597)
- MIR3945HG: single-cell sequencing (PMID 30093597)
- NOD2: single-cell sequencing (PMID 30093597)
- ANXA1 (annexin A1): single-cell sequencing (PMID 30093597)
- EIF4G2: single-cell sequencing (PMID 30093597)
- SAMHD1: single-cell sequencing (PMID 30093597)
- GPBP1: single-cell sequencing (PMID 30093597)
- SLC4A1AP: single-cell sequencing (PMID 30093597)
- PRAM1: single-cell sequencing (PMID 30093597)
- LY86: single-cell sequencing (PMID 30093597)
- CFD: single-cell sequencing (PMID 30093597)
- RNF144B: single-cell sequencing (PMID 30093597)
- CHTF8: single-cell sequencing (PMID 30093597)
- SPI1: single-cell sequencing (PMID 30093597)
- ELF1: single-cell sequencing (PMID 30093597)
- JMJD1C: single-cell sequencing (PMID 30093597)
- TOM1: single-cell sequencing (PMID 30093597)
- ASAH1: single-cell sequencing (PMID 30093597)
- ACSL1: single-cell sequencing (PMID 30093597)
- PGK1: single-cell sequencing (PMID 30093597)
- GAS7: single-cell sequencing (PMID 30093597)
- MCTP1: single-cell sequencing (PMID 30093597)
- PFDN5: single-cell sequencing (PMID 30093597)
- LRPAP1 (LDL receptor related protein associated protein 1): single-cell sequencing (PMID 30093597)
- SFT2D1: single-cell sequencing (PMID 30093597)
- ETS2 (ETS proto-oncogene 2, transcription factor): single-cell sequencing (PMID 30093597)
- PARVG: single-cell sequencing (PMID 30093597)
- AKIRIN2: single-cell sequencing (PMID 30093597)
- POU2F2: single-cell sequencing (PMID 30093597)
- LILRA4: single-cell sequencing (PMID 30093597)
- SLC31A2: single-cell sequencing (PMID 30093597)
- S100A8 (S100 calcium binding protein A8): experiment (PMID 30093597); single-cell sequencing (PMID 30093597)
- FCGRT (Fc gamma receptor and transporter): single-cell sequencing (PMID 30093597)
- SLC16A6: single-cell sequencing (PMID 30093597)
- LAPTM5: single-cell sequencing (PMID 30093597)
- LCP1: single-cell sequencing (PMID 30093597)
- ALDH3B1: single-cell sequencing (PMID 30093597)
- TACC3 (transforming acidic coiled-coil containing protein 3): single-cell sequencing (PMID 30093597)
- SLC25A37: single-cell sequencing (PMID 30093597)
- PKM: single-cell sequencing (PMID 30093597)
- PIM3: single-cell sequencing (PMID 30093597)
- GAA: single-cell sequencing (PMID 30093597)
- ANPEP: single-cell sequencing (PMID 30093597)
- UBL7: single-cell sequencing (PMID 30093597)
- UQCRB: single-cell sequencing (PMID 30093597)
- SDHB (succinate dehydrogenase complex iron sulfur subunit B): single-cell sequencing (PMID 30093597)
- IGSF6: single-cell sequencing (PMID 30093597)
- CD52: experiment (PMID 30093597); single-cell sequencing (PMID 30093597)
- DPYD (dihydropyrimidine dehydrogenase): single-cell sequencing (PMID 30093597)
- TNFRSF1A: single-cell sequencing (PMID 30093597)
- ACOD1: reported as IRG1; single-cell sequencing (PMID 30093597)
- TNFAIP6: single-cell sequencing (PMID 30093597)
- IQGAP1: single-cell sequencing (PMID 30093597)
- ANKLE2: single-cell sequencing (PMID 30093597)
- ARRDC1: single-cell sequencing (PMID 30093597)
- LILRB1: single-cell sequencing (PMID 30093597)
- TESC (tescalcin): single-cell sequencing (PMID 30093597)
- VSTM1: single-cell sequencing (PMID 30093597)
- ACAP2: single-cell sequencing (PMID 30093597)
- ATOX1: single-cell sequencing (PMID 30093597)
- CLEC4A: single-cell sequencing (PMID 30093597)
- MTMR11: single-cell sequencing (PMID 30093597)
- ARRB2: single-cell sequencing (PMID 30093597)
- FCGR3A: single-cell sequencing (PMID 30093597)
- PLEK: single-cell sequencing (PMID 30093597)
- RNH1: single-cell sequencing (PMID 30093597)
- TREM1: single-cell sequencing (PMID 30093597)
- CD44 (CD44 molecule (IN blood group)): single-cell sequencing (PMID 30093597)
- TALDO1: single-cell sequencing (PMID 30093597)
- ATP5MF: reported as ATP5J2; single-cell sequencing (PMID 30093597)
- CARS2: single-cell sequencing (PMID 30093597)
- JTB: single-cell sequencing (PMID 30093597)
- MTPN: single-cell sequencing (PMID 30093597)
- SRSF3: single-cell sequencing (PMID 30093597)
- NBPF19: single-cell sequencing (PMID 30093597)
- NLRC4: single-cell sequencing (PMID 30093597)
- RAB5IF: reported as C20orf24; single-cell sequencing (PMID 30093597)
- PPP1R15A: single-cell sequencing (PMID 30093597)
- MAP1LC3B: single-cell sequencing (PMID 30093597)
- TRA2A: single-cell sequencing (PMID 30093597)
- ATP6V0D1: single-cell sequencing (PMID 30093597)
- SULF2: single-cell sequencing (PMID 30093597)
- TP53BP2: single-cell sequencing (PMID 30093597)
- ARMH1: reported as C1orf228; single-cell sequencing (PMID 30093597)
- CD300LF: single-cell sequencing (PMID 30093597)
- PPIF: single-cell sequencing (PMID 30093597)
